# JUP

Organism: Homo sapiens
Source: Enrichr library BioPlex 2017
Set type: proteins that physically interact with the named protein or belong to its complex
Resource: http://bioplex.hms.harvard.edu/

Genes (10):
- BRF2 (BRF2 general transcription factor IIIB subunit)
- CCDC51 (coiled-coil domain containing 51)
- CDH8 (cadherin 8)
- GMCL1 (germ cell-less 1, spermatogenesis associated)
- GPATCH2L (G-patch domain containing 2 like)
- NPPA (natriuretic peptide A)
- OAZ3 (ornithine decarboxylase antizyme 3)
- PDE4DIP (phosphodiesterase 4D interacting protein)
- PI4KA (phosphatidylinositol 4-kinase alpha)
- RAD51AP1 (RAD51 associated protein 1)
